Organism: Homo sapiens
Source: Enrichr library BioPlex 2017
Set type: proteins that physically interact with the named protein or belong to its complex
Resource: http://bioplex.hms.harvard.edu/

Genes (17):
ADAM21, BTNL8, DEFA1, DEFA5, IL17RC, IL27RA, LMAN2, LYPD6, MPPE1, PTCH1, RHOD, SCGB1D1, ST8SIA4, TLR1, TMED6, TMPRSS3, TMX1

Set: PLXNB2
